Organism: Mus musculus
Source: Enrichr library Allen Brain Atlas
Set type: genes expressed above or below the brain average in a brain structure
Resource: http://www.brain-map.org/

Up-regulated or higher (301):
Hhipl1 Tesc ATP5J2-PTCD1 KIAA1324 Spaca1 Kcnj2 Tomm70a Sh3rf2 Spata13 Parp3 Kprp Smarcd3 Pde10a Map2k1 Ryr1 Slc4a11 Gal3st3 Drd5 Vwc2l Fam171a1 C11ORF52 Cdc42ep3 Kdm3a Pcdhga10 Rtp1
Gucy1a1 Rbck1 Ebf4 Gclc Ccr9 Pcmtd1 Ltbr Fam110b Itgb1bp1 Phf12 Cbr3 Adamts9 Itga5 Rxfp2 Gripap1 Tmem88 Cpne5 Fgf14 Shkbp1 Mgat4a Carhsp1 Tnfsf8 Hirip3 Htr1b Sumo3
Usp28 Drd1 Penk Ror2 Tcf21 Trerf1 Cd4 Ppp4r1 Arg2 Gabrd Ppp1r2 Mbd3 Usp3 Bcl11b Rasgrp2 Oxsm Gtf3c5 Trim26 Cog8 Sun2 Bhlhb9 Crybg3 Slc35d3 Acer3 Wdpcp
Sesn3 Spats1 Kcna4 Myo1b Pik3c2b Slc39a2 Htr2a Drd2 Trim21 Slc13a5 Ppp1r1b Kcnq5 C15ORF52 C20ORF27 Dgki Robo1 Smg5 Hpf1 Lonrf3 Kcnip2 Cdhr3 Ptpn5 Oprk1 Tpst1 Atxn1
Serpina9 Traip Tmod1 Actl6b Egr4 Cyld Zfyve21 Ddx5 Ezr Chst15 Chrm4 Glce Ablim2 Cacna2d3 Chmp1b Rragd Itgav Psapl1 Strn KIAA1211L Gad1 E2f3 Slpi Gad2 Nup93
Pbx3 Dolpp1 Ntrk1 Pard3 Ca12 Id4 Pmepa1 Melk Cdo1 Rgs20 Erlin1 Pgpep1l Arl13b Wfs1 Gdf1 Slc22a1 CLCA4 Ypel2 Kazn Dock10 Lmo1 Gpr83 Rps6ka5 Otof Flrt3
Gng7 Dach1 Tmtc4 Tmtc1 Pdyn Sertad4 Ca11 Ppp1ca Nanos1 Acy1 Cnfn Inf2 Sowaha Man1a Ssh2 Cacng4 Dnmbp C18ORF21 Rasd2 Tns4 Ppp1r3b Ppp2r2a Gpank1 Alx3 Apol6
Dpy19l3 Trim50 Ppp1r9a Pmel Samd12 Ttc29 Gpr6 Ric8b Smad4 Adcy5 Lrrtm3 Elmod1 S100pbp Speg Taf4 Mn1 Utrn Otud7b Zbed3 Rarb Rgs9 Ppp1r7 Otulinl Akap1 Nts
Scube3 Cacna1h Sytl5 Fcer2a Phactr1 Six3 Klhl10 Lhx6 Slc41a1 Gpr88 Ptf1a Gsg1l Stk26 Pttg1ip Ivns1abp Htr5a Meis2 Lpl Kcna5 Ngef Nrg2 Necab2 Dgkb Pold1 Efhc2
Vwa2 Tac1 C3ORF38 Bcr Sh2d5 Arpp21 Slc34a3 Cftr Fat3 Slc22a3 Actn1 Trps1 Papolb Lingo3 Smpd3 Lrrk2 Nphp1 Ippk C17ORF70 Nr0b1 Tbc1d8 KIAA1462 Kcnk2 Grm3 Gnb4
MGC50722 Mrgprx2 Prkar2b Ppp3ca Slc4a4 Col6a1 Gnal Gprin3 Prkch Mdh1b Ppp2r5d Tcf7l1 Zswim6 Hdhd5 Osbpl8 Elmo1 Pde7b Rps6ka4 Adora2a Gnb5 Chn2 Spata6 Cpsf3 Wnt2 Rgs2
Kcnj4 C12ORF50 Tacr1 Slc17a8 Mchr1 Cdk19 Pou3f4 Dcaf17 Neto1 Klhl36 Fbxl16 Snx25 Clip4 Foxa3 Sema5b Kcnab1 Plekha5 Pitpnm2 Dgat2 Drd3 Filip1 Zfyve28 Dlx6 Slc2a13 Spock3
Rem2

Down-regulated or lower (300):
A1bg, A4galt, Aard, Abcc6, Abra, Adamts2, Adamts6, Adamtsl2, Adcyap1, Adgrv1, Adipor2, Aifm3, Ak4, Akr7a5, Aldh7a1, Ankrd13d, Ankrd9, Aqp9, Arhgdig, Asb5, Auh, Bend6, Bmp5, C11ORF74, C15ORF27,
C16ORF13, C16ORF90, C17ORF53, C17ORF99, C1ORF228, C22ORF23, C2ORF57, Cars1, Casp9, Casq1, Ccdc120, Ccdc138, Ccdc89, Cd63, Cd83, Cdan1, Cdc6, Cdk5rap2, Cebpg, Chek2, Cib4, CLEC18B, Clk3, Cln6, Clrn3,
Cnmd, Col15a1, Crbn, Crim1, Crkl, Cryba4, Crybg2, Cstb, Ctf1, Ctif, Cubn, Cxcl5, Cyp2u1, CYP4F2, Cys1, Dand5, Ddx3x, Ddx55, Decr2, Dio1, Drc2, Dsp, Dtx1, Dydc2, Eci1,
Edem1, Egflam, Emb, Eml3, Ephb3, Eppin, Ero1b, Ets1, Exosc4, Eya4, Fam185a, Fanci, Fgf13, Fgf23, Flnb, Fmnl3, Fmo4, Foxc1, Fth1, Fut4, Fzd1, G6pc3, Gga3, Ghr, Ghsr,
Gjb6, Gtf2a1, Gxylt1, Hcrtr1, Hdac7, Hdhd2, Hexim2, Hjurp, Hkdc1, Hoxd4, Htra2, Hycc2, Ifnk, Ift46, Ift81, Igfbp5, Impg1, Iqsec1, Irx4, Itgad, Itpr3, Jrkl, Kat8, Kcnj8, Kctd3,
Kdm4c, Klhl34, Klrb1, Kndc1, Lamp1, Laptm4a, Lax1, Lgi4, Lig3, Limk1, LOC100507656, LOC102723899, Lrp8, Lztfl1, Mageh1, Mapk15, Marchf8, Marco, Mars2, Mast1, Mast4, Mavs, Mcm2, Mcm9, Mipol1,
Mmaa, Mpi, Mpzl3, Mtch2, Mthfsd, Myb, Myof, Naaladl2, Nap1l3, Nckipsd, Ndufc1, Nfkbil1, Nipal1, Nol10, Nrbp1, Nrn1, Nubp2, Odf2, Or11h6, Or52d1, Orc3, Otos, Pabir2, Pak1ip1, Pals1,
Pank2, Paqr8, Pcbd2, Pcdh7, Pcdha7, Pcdhb2, Pcdhga2, Pdpn, Pgc, Phf20, Phldb2, Pigh, Pigv, Pkd2l1, Pla2g7, Plg, Plxna1, Pnma3, Polr2a, Pou2af3, Pou5f1, Pparg, Ppp1r3f, Prdm5, Prdm6,
Prkaa1, Prkra, Prlr, Prodh2, Prom2, Prox1, Prpf40b, Prps2, Prr5l, Prss42, Psma1, Psma5, Ptcra, Pus7l, Rassf2, Rbm38, Rcl1, Rd3, Rel, Rhbdf1, Rhof, Rhoj, Rp1, Rpp40, Rps10,
Rpusd4, Rwdd2a, S100a4, Sall4, Scgb3a1, Scml4, Sec24b, Selenov, Septin2, Sgpl1, Slc16a9, Slc20a1, Slc22a2, Slc22a4, Slc2a2, Slc35d1, Slc38a12, Slc39a12, Slc61a1, Slc6a9, Snrnp35, Spef1, Spopl, Sun3, Susd4,
Syt4, Sytl3, TAS2R1, TAZ, Tcea3, Tdp2, Tead1, Them4, Thsd4, Tie1, Tinagl1, Tle6, Tlx2, Tmem145, Tmem150c, Tmem43, Tmem74, Tmx1, Tonsl, Treml2, Trmu, Tsen2, Tshz2, Tsku, Tspan6,
Ttc38, Ttll8, Tubd1, Tymp, Uap1l1, Uba2, Uchl5, Upf2, Utp3, Vamp1, Vamp3, Vit, Vsig10, Wdr77, Wdr86, Wnt8b, Xrra1, Ypel4, Zbtb4, Zcchc2, Zdhhc16, Zfp512, ZNF395, ZNF567, ZNF790

Gene list: ventral striatum
